Cancer stem cell, Biliary tract, Biliary tract cancer
Homo sapiens, CellMarker 2.0

Papers: CD133 has been consistently reported to be a marker of chemo‐resistant cancer cell, which are enriched after treatment,. Hepatology (Baltimore, Md.) 2019 (PMID 31879968)
Tissue: Biliary tract
Condition: Biliary tract cancer

Marker genes (3):
- NANOG (Nanog homeobox): experiment (PMID 31879968)
- SOX2 (SRY-box transcription factor 2): experiment (PMID 31879968)
- LGR5 (leucine rich repeat containing G protein-coupled receptor 5): experiment (PMID 31879968)
